microRNA set: centrosome (GO:0005813)
Species: Mus musculus
Database: miEAA, GO Annotations indirect mature

microRNAs (366):
mmu-let-7b-5p, mmu-miR-101a-3p, mmu-miR-101b-3p, mmu-miR-105, mmu-miR-106a-5p, mmu-miR-106b-5p, mmu-miR-107-3p, mmu-miR-10a-5p, mmu-miR-10b-5p, mmu-miR-1187, mmu-miR-1192, mmu-miR-1194, mmu-miR-1195, mmu-miR-1198-3p, mmu-miR-1198-5p, mmu-miR-1199-5p, mmu-miR-122-5p, mmu-miR-124-3p, mmu-miR-1251-5p, mmu-miR-125a-3p, mmu-miR-125a-5p, mmu-miR-125b-2-3p, mmu-miR-125b-5p, mmu-miR-1264-3p, mmu-miR-128-3p,
mmu-miR-129-1-3p, mmu-miR-129-2-3p, mmu-miR-129-5p, mmu-miR-1306-5p, mmu-miR-132-3p, mmu-miR-133a-3p, mmu-miR-135a-5p, mmu-miR-135b-5p, mmu-miR-136-5p, mmu-miR-138-5p, mmu-miR-139-5p, mmu-miR-140-5p, mmu-miR-142a-5p, mmu-miR-143-5p, mmu-miR-144-3p, mmu-miR-145a-5p, mmu-miR-146a-5p, mmu-miR-146b-5p, mmu-miR-149-5p, mmu-miR-150-5p, mmu-miR-155-5p, mmu-miR-15a-5p, mmu-miR-15b-5p, mmu-miR-16-5p, mmu-miR-17-5p,
mmu-miR-181a-5p, mmu-miR-181b-5p, mmu-miR-181c-5p, mmu-miR-181d-5p, mmu-miR-182-5p, mmu-miR-1839-5p, mmu-miR-1843a-5p, mmu-miR-185-5p, mmu-miR-187-3p, mmu-miR-188-3p, mmu-miR-1894-5p, mmu-miR-1896, mmu-miR-1904, mmu-miR-1906, mmu-miR-1907, mmu-miR-190a-5p, mmu-miR-1912-3p, mmu-miR-1928, mmu-miR-1929-5p, mmu-miR-1931, mmu-miR-1932, mmu-miR-1933-3p, mmu-miR-1934-5p, mmu-miR-194-5p, mmu-miR-1942,
mmu-miR-1943-5p, mmu-miR-1946a, mmu-miR-1946b, mmu-miR-1950, mmu-miR-1954, mmu-miR-1955-5p, mmu-miR-1956, mmu-miR-1958, mmu-miR-195a-5p, mmu-miR-1967, mmu-miR-1969, mmu-miR-1971, mmu-miR-1981-5p, mmu-miR-1983, mmu-miR-199a-5p, mmu-miR-19b-3p, mmu-miR-1a-3p, mmu-miR-1b-5p, mmu-miR-200a-3p, mmu-miR-200b-3p, mmu-miR-200c-3p, mmu-miR-203-3p, mmu-miR-203-5p, mmu-miR-204-5p, mmu-miR-205-5p,
mmu-miR-206-3p, mmu-miR-208a-5p, mmu-miR-20a-5p, mmu-miR-20b-5p, mmu-miR-210-3p, mmu-miR-211-5p, mmu-miR-212-3p, mmu-miR-212-5p, mmu-miR-214-3p, mmu-miR-216b-5p, mmu-miR-21a-5p, mmu-miR-22-3p, mmu-miR-221-3p, mmu-miR-222-3p, mmu-miR-223-3p, mmu-miR-224-5p, mmu-miR-23b-3p, mmu-miR-24-3p, mmu-miR-25-3p, mmu-miR-26a-5p, mmu-miR-27b-3p, mmu-miR-290a-5p, mmu-miR-291a-3p, mmu-miR-292a-5p, mmu-miR-294-3p,
mmu-miR-295-3p, mmu-miR-297a-5p, mmu-miR-297b-3p, mmu-miR-297b-5p, mmu-miR-297c-5p, mmu-miR-298-5p, mmu-miR-29a-3p, mmu-miR-29b-3p, mmu-miR-29c-3p, mmu-miR-301b-3p, mmu-miR-302a-3p, mmu-miR-302b-3p, mmu-miR-302d-3p, mmu-miR-3057-3p, mmu-miR-3059-5p, mmu-miR-3064-5p, mmu-miR-3065-5p, mmu-miR-3066-5p, mmu-miR-3067-5p, mmu-miR-3071-5p, mmu-miR-3073a-3p, mmu-miR-3073a-5p, mmu-miR-3074-5p, mmu-miR-3076-3p, mmu-miR-3078-5p,
mmu-miR-3082-5p, mmu-miR-3085-3p, mmu-miR-3087-3p, mmu-miR-3089-5p, mmu-miR-3090-3p, mmu-miR-3097-3p, mmu-miR-3098-3p, mmu-miR-3099-3p, mmu-miR-30a-5p, mmu-miR-30b-5p, mmu-miR-30c-5p, mmu-miR-30d-5p, mmu-miR-30e-5p, mmu-miR-31-5p, mmu-miR-3100-3p, mmu-miR-3100-5p, mmu-miR-3102-3p, mmu-miR-3102-5p, mmu-miR-3105-3p, mmu-miR-3106-5p, mmu-miR-3110-5p, mmu-miR-32-5p, mmu-miR-320-3p, mmu-miR-322-5p, mmu-miR-324-3p,
mmu-miR-326-3p, mmu-miR-327, mmu-miR-328-3p, mmu-miR-329-3p, mmu-miR-330-5p, mmu-miR-335-3p, mmu-miR-337-3p, mmu-miR-338-5p, mmu-miR-339-5p, mmu-miR-340-5p, mmu-miR-342-3p, mmu-miR-344-3p, mmu-miR-344d-3p, mmu-miR-344e-3p, mmu-miR-346-5p, mmu-miR-3470a, mmu-miR-3470b, mmu-miR-3471, mmu-miR-3472, mmu-miR-3473a, mmu-miR-3473c, mmu-miR-3473d, mmu-miR-3474, mmu-miR-3475-3p, mmu-miR-34a-5p,
mmu-miR-34b-3p, mmu-miR-34b-5p, mmu-miR-34c-5p, mmu-miR-351-5p, mmu-miR-3572-3p, mmu-miR-362-3p, mmu-miR-362-5p, mmu-miR-363-3p, mmu-miR-363-5p, mmu-miR-367-3p, mmu-miR-369-3p, mmu-miR-374c-5p, mmu-miR-376a-3p, mmu-miR-376c-3p, mmu-miR-377-3p, mmu-miR-381-3p, mmu-miR-384-3p, mmu-miR-384-5p, mmu-miR-3961, mmu-miR-3963, mmu-miR-409-3p, mmu-miR-410-3p, mmu-miR-412-3p, mmu-miR-425-5p, mmu-miR-429-3p,
mmu-miR-431-5p, mmu-miR-434-3p, mmu-miR-449a-5p, mmu-miR-449b, mmu-miR-449c-5p, mmu-miR-450a-5p, mmu-miR-450b-3p, mmu-miR-451a, mmu-miR-452-3p, mmu-miR-453, mmu-miR-463-3p, mmu-miR-466a-3p, mmu-miR-466a-5p, mmu-miR-466b-3p, mmu-miR-466c-3p, mmu-miR-466d-3p, mmu-miR-466d-5p, mmu-miR-466e-3p, mmu-miR-466e-5p, mmu-miR-466f-3p, mmu-miR-466f-5p, mmu-miR-466g, mmu-miR-466h-5p, mmu-miR-466i-3p, mmu-miR-466i-5p,
mmu-miR-466j, mmu-miR-466k, mmu-miR-466l-3p, mmu-miR-466l-5p, mmu-miR-466m-3p, mmu-miR-466m-5p, mmu-miR-466n-3p, mmu-miR-466n-5p, mmu-miR-466o-3p, mmu-miR-466p-3p, mmu-miR-466p-5p, mmu-miR-466q, mmu-miR-467f, mmu-miR-467g, mmu-miR-468-3p, mmu-miR-470-5p, mmu-miR-484, mmu-miR-489-3p, mmu-miR-495-3p, mmu-miR-497a-5p, mmu-miR-501-5p, mmu-miR-504-5p, mmu-miR-509-5p, mmu-miR-5098, mmu-miR-5101,
mmu-miR-5104, mmu-miR-5106, mmu-miR-5107-5p, mmu-miR-511-3p, mmu-miR-511-5p, mmu-miR-5112, mmu-miR-5114, mmu-miR-5119, mmu-miR-5121, mmu-miR-5124a, mmu-miR-5125, mmu-miR-5127, mmu-miR-5133, mmu-miR-5135, mmu-miR-532-3p, mmu-miR-539-3p, mmu-miR-539-5p, mmu-miR-541-5p, mmu-miR-542-3p, mmu-miR-543-3p, mmu-miR-544-3p, mmu-miR-546, mmu-miR-547-3p, mmu-miR-568, mmu-miR-582-3p,
mmu-miR-582-5p, mmu-miR-592-5p, mmu-miR-615-3p, mmu-miR-654-3p, mmu-miR-664-3p, mmu-miR-665-3p, mmu-miR-666-3p, mmu-miR-669a-5p, mmu-miR-669b-5p, mmu-miR-669c-3p, mmu-miR-669d-5p, mmu-miR-669e-5p, mmu-miR-669f-3p, mmu-miR-669f-5p, mmu-miR-669g, mmu-miR-669h-3p, mmu-miR-669k-3p, mmu-miR-669l-5p, mmu-miR-669m-3p, mmu-miR-669m-5p, mmu-miR-669n, mmu-miR-669p-5p, mmu-miR-672-3p, mmu-miR-672-5p, mmu-miR-674-5p,
mmu-miR-677-5p, mmu-miR-679-3p, mmu-miR-680, mmu-miR-683, mmu-miR-684, mmu-miR-686, mmu-miR-690, mmu-miR-691, mmu-miR-692, mmu-miR-694, mmu-miR-698-3p, mmu-miR-703, mmu-miR-704, mmu-miR-706, mmu-miR-709, mmu-miR-717, mmu-miR-743a-3p, mmu-miR-743b-3p, mmu-miR-744-5p, mmu-miR-758-3p, mmu-miR-759, mmu-miR-761, mmu-miR-763, mmu-miR-764-3p, mmu-miR-7a-1-3p,
mmu-miR-7a-2-3p, mmu-miR-7b-5p, mmu-miR-804, mmu-miR-871-3p, mmu-miR-871-5p, mmu-miR-875-3p, mmu-miR-875-5p, mmu-miR-876-3p, mmu-miR-876-5p, mmu-miR-877-3p, mmu-miR-882, mmu-miR-9-5p, mmu-miR-92a-3p, mmu-miR-92b-3p, mmu-miR-93-5p, mmu-miR-96-5p
